Cell type: T helper cell, Undefined
Species: Mus musculus
Database: CellMarker 2.0
Cell Ontology: CL:0000912
Papers: Zero-preserving imputation of single-cell RNA-seq data. Nature communications 2022 (PMID 35017482)
Tissue: Undefined
Condition: normal

Marker genes (44):
- Ackr2 (atypical chemokine receptor 2): reported as CCR10; company (PMID )
- Ccr5 (C-C motif chemokine receptor 5): reported as CD195; company (PMID )
- CD140: company (PMID )
- CD185: company (PMID )
- CD193: company (PMID )
- CD194: company (PMID )
- CD196: company (PMID )
- Cd200 (CD200 molecule): company (PMID )
- CD218a: company (PMID )
- CD294: company (PMID )
- Cd34 (CD34 antigen): company (PMID )
- CD357: company (PMID )
- Cd38 (CD38 antigen): company (PMID )
- Cd3e (CD3 antigen, epsilon polypeptide): reported as CD3; company (PMID )
- Cd4 (CD4 antigen): company (PMID ); review (PMID 35017482)
- Cd40 (CD40 antigen): company (PMID )
- Cd40lg (CD40 ligand): reported as CD154; company (PMID )
- Cd44 (CD44 antigen): company (PMID )
- CD45RA: company (PMID )
- CD45RO: company (PMID )
- Cd5 (CD5 antigen): company (PMID )
- CD57: company (PMID )
- Cd7 (CD7 antigen): company (PMID )
- CD8: company (PMID )
- CDw198: company (PMID )
- Cxcr3 (C-X-C motif chemokine receptor 3): company (PMID )
- Cxcr4 (C-X-C motif chemokine receptor 4): reported as CD184; company (PMID )
- Entpd1 (ectonucleoside triphosphate diphosphohydrolase 1): company (PMID )
- Fasl (Fas ligand): reported as CD178; company (PMID )
- Flt3 (FMS-like tyrosine kinase 3): company (PMID )
- Foxp3 (forkhead box P3): company (PMID )
- Ifngr1 (interferon gamma receptor 1): reported as CD119; company (PMID )
- IL-21R: company (PMID )
- Il12rb1 (interleukin 12 receptor, beta 1): reported as CD212; company (PMID )
- Il2ra (interleukin 2 receptor, alpha chain): reported as CD25; company (PMID )
- Il6ra (interleukin 6 receptor, alpha): reported as CD126; company (PMID )
- Il7r (interleukin 7 receptor): reported as CD127; company (PMID )
- Il9 (interleukin 9): company (PMID )
- Itgae (integrin alpha E, epithelial-associated): reported as CD103; company (PMID )
- Klrb1c (killer cell lectin-like receptor subfamily B member 1C): reported as CD161; company (PMID )
- Mme (membrane metallo endopeptidase): reported as CD10; company (PMID )
- Nt5e (5' nucleotidase, ecto): reported as CD73; company (PMID )
- Sell (selectin, lymphocyte): reported as CD62L; company (PMID )
- TCR alpha/beta: company (PMID )
